Gene list: aster
Species: Homo sapiens
Database: Harmonizome dataset COMPARTMENTS Text-mining Protein Localization Evidence Scores
Description: An array of microtubules emanating from a spindle pole MTOC that do not connect to kinetochores. (Gene Ontology, GO_0005818)
Set type: cellular component
Association: protein-cellular component associations from automated text-mining of biomedical literature
Measurement: association by text-mining

Genes (167):
NUMA1, DCTN1, IDO1, KYNU, TUBA1A, KIF18B, TOX, MISP, NAT2, ACMSD, CDK1, PCNT, CLASP1, KIF11, TPX2, AURKB, ANLN, CCP110, SPAG8, TCP10L2, TCP10L3, PRC1, DYNC1H1, MAP4, KIF23,
CYP1A2, PLK1, DNAH14, DNAH12, NEK4, NEK9, SRPX2, DNAH5, MAPK15, HAAO, DCTN2, AMT, MC2R, NUBP1, PAFAH1B1, DNAH9, APC, NUBP2, CRYM, HOOK2, MAP2, CLIP1, MAPT, EGLN1, CPAP,
FIGN, PAK4, MAPK6, VPS72, POMC, HAUS6, CCNB1, RAN, GSTZ1, KIF4A, PARD6A, CNTLN, KIF2C, FBXO5, CIB3, LRBA, TUBE1, CENPE, EPB41, MAD2L1P1, KIF13B, NEK2, KMO, PCM1, FAH,
INSC, AFM, ITGA2, HAL, RUVBL1, CARS1, CYP1B1, TADA3, MAD2L1, TUBB2A, RGS14, AKAP9, SPAG5, MARK2, CD79A, MIS12, SF3A2, NEK6, C1QTNF5, EPAS1, RANBP2, CCDC62, FMN1, MAF1, CRMP1,
FMN2, SLC5A8, SHB, BIRC5, DAAM1, BLOC1S2, TUBB, GOLGA4, ARL2, KIF20A, NEDD9, NEDD1, DLGAP5, INCENP, ARPC3, CALM3, CALM1, CALM2, IL31RA, PAK2, STK11, HPGDS, KYAT1, GNRH1, NUF2,
OSTC, ASPM, CNOT1, IL2RG, TBXAS1, OTX2, NDEL1, ECT2, TNKS, TACC3, TDO2, NDRG1, CDCA8, GPANK1, CAMKK2, PRL, SULT1A1, LIFR, B3GAT2, IL15, CCL21, APEH, ERCC2, IRAK1, EIF2AK4,
SP6, FANCA, IRF6, CCL4, PRLR, NTSR1, TRIM37, DCT, CCL13, GFER, SAA1, SOD2, ZP3, HAS1, MIF, HLA-DMA, FLT3
